polyadenylation-dependent ncRNA catabolic process
Saccharomyces cerevisiae S288C, Gene Ontology annotations

The chemical reactions and pathways resulting in the breakdown of a noncoding RNA (ncRNA) molecule, initiated by the enzymatic addition of a sequence of adenylyl residues (polyadenylation) at the 3' end the target ncRNA.

Identifier: GO:0043634
Parent terms: is a polyadenylation-dependent RNA catabolic process
Aspect: biological process
Evidence codes: IBA biological aspect of ancestor

Genes annotated directly (2):
- PAP2 (non-canonical poly(A) polymerase PAP2): involved in, IBA
- TRF5 (non-canonical poly(A) polymerase TRF5): involved in, IBA
